PMC10008927-Table 7.Xlsx-Up Sepsis Vs Pneumonia-Unnamed 26
Homo sapiens, Enrichr library Rummagene signatures

Study: PMC10008927
Set type: gene sets mined from supplementary tables of open-access papers
Resource: https://rummagene.com/

Labelled up (53):
ABCC4, ARFGEF1, ARHGEF12, BOLA2, BOLA2B, CCDC77, CLNK, CPQ, CTIF, DENND4A, DLG1, DPF3, EFCAB3, EIF4E3, ERC2, FBXO9, FHOD3, GATAD2A, GSDMC, HVCN1, IL19, KCNH1, KIF20B, LAMC1, LEKR1,
LIMK2, LIN52, MARCHF1, MGST1, MPHOSPH9, MTREX, NAALADL2, NEXN, NFASC, PDE5A, PEX14, PLA2G12B, PPIG, PUS7, RGS7, RICTOR, SCAF8, SETD2, STAP2, TCEANC2, THRB, THSD7B, UBE3B, VRK2, WTAP,
ZEB2, ZNF148, ZNF346
